# recognition of apoptotic cell

Organism: Xenopus tropicalis
Source: Gene Ontology annotations
Aspect: biological process
Evidence codes: IBA biological aspect of ancestor

The process in which a cell interprets signals (in the form of specific proteins and lipids) on the surface of a dying cell which it will engulf and remove by phagocytosis.

Genes annotated directly (1):
- scarb1 (scavenger receptor class B member 1): involved in, IBA

Identifier: GO:0043654
Synonyms: detection of apoptotic cell; detection of apoptotic cell corpse; detection of cell corpse; recognition of apoptotic cell corpse; recognition of cell corpse
Parent terms: is a phagocytosis, recognition; part of apoptotic cell clearance
